# protein/peptide accumulation: increased (methyl methanesulfonate)

Organism: Saccharomyces cerevisiae S288C
Source: Saccharomyces Genome Database phenotype annotations

Genes whose perturbation gives this phenotype (28):
- ADR1 (DNA-binding transcription factor ADR1): null, systematic mutation set PMID:25721128
- AHA1 (Aha1p): null, classical genetics, 3.5-fold upregulation of Hsp82p in the null mutant relative to wt in response to DNA damage induced  PMID:36260391
- CDC1 (putative lipid phosphatase CDC1): conditional, systematic mutation set, permissive temperature (23°C) PMID:25721128
- DBR1 (RNA lariat debranching enzyme): null, systematic mutation set PMID:25721128
- GPN2 (GTPase GPN2): conditional, systematic mutation set, permissive temperature (23°C) PMID:25721128
- HDA1 (histone deacetylase HDA1): null, systematic mutation set PMID:25721128
- LSM1 (Lsm1p): null, systematic mutation set PMID:25721128
- MOB2 (Mob2p): conditional, systematic mutation set, permissive temperature (23°C) PMID:25721128
- MRX15 (Mrx15p): null, systematic mutation set PMID:25721128
- ORC2 (origin recognition complex subunit 2): conditional, systematic mutation set, permissive temperature (23°C) PMID:25721128
- POL12 (DNA-directed DNA polymerase alpha subunit POL12): conditional, systematic mutation set, permissive temperature (23°C) PMID:25721128
- PTC2 (type 2C protein phosphatase PTC2): null, systematic mutation set PMID:25721128
- RAD4 (Rad4p): null, systematic mutation set PMID:25721128
- RPO41 (DNA-directed RNA polymerase): null, systematic mutation set PMID:25721128
- RPP1A (ribosomal protein P1 RPP1A): null, systematic mutation set PMID:25721128
- RSC9 (Rsc9p): conditional, systematic mutation set, permissive temperature (23°C) PMID:25721128
- RTR2 (putative protein-serine/threonine phosphatase): null, systematic mutation set PMID:25721128
- SAC3 (Sac3p): null, systematic mutation set PMID:25721128
- SBA1 (Hsp90 cochaperone SBA1): null, classical genetics, 3.6-fold induction of Hsp82p in the null mutant relative to wt in response to DNA damage induced by  PMID:36260391
- SMC1 (cohesin subunit SMC1): conditional, systematic mutation set, permissive temperature (23°C) PMID:25721128
- STN1 (Stn1p): reduction of function, systematic mutation set, permissive temperature (23°C) PMID:25721128
- TAF13 (Taf13p): conditional, systematic mutation set, permissive temperature (23°C) PMID:25721128
- VPS41 (Vps41p): null, systematic mutation set PMID:25721128
- WHI5 (transcriptional repressor WHI5): null, systematic mutation set PMID:25721128
- YME2 (Yme2p): null, systematic mutation set PMID:25721128
- YMR206W (uncharacterized protein): null, systematic mutation set PMID:25721128
- YPK3 (putative protein kinase YPK3): null, systematic mutation set PMID:25721128
- YPL197C: null, systematic mutation set PMID:25721128

Parent terms: is a protein/peptide accumulation: increased
